# IRE1-mediated unfolded protein response

Organism: Drosophila melanogaster
Source: Gene Ontology annotations
Aspect: biological process
Evidence codes: IBA biological aspect of ancestor; IDA direct assay; IGI genetic interaction; IMP mutant phenotype; TAS traceable author statement

The series of molecular signals mediated by the endoplasmic reticulum stress sensor IRE1 (Inositol-requiring transmembrane kinase/endonuclease). Begins with activation of IRE1 in response to endoplasmic reticulum (ER) stress, and ends with regulation of a downstream cellular process, e.g. transcription. One target of activated IRE1 is the transcription factor HAC1 in yeast, or XBP1 in mammals; IRE1 cleaves an intron of a mRNA coding for HAC1/XBP1 to generate an activated HAC1/XBP1 transcription factor, which controls the up regulation of UPR-related genes. At least in mammals, IRE1 can also signal through additional intracellular pathways including JNK and NF-kappaB.

Genes annotated directly (2):
- Ire1 (Inositol-requiring enzyme-1): involved in, IMP PMID:17170705; IDA PMID:17266933; TAS PMID:36215479; IGI with Gp93 PMID:38922869; 1 more
- Xbp1 (X box binding protein-1): involved in, IDA PMID:17266933; IDA PMID:24098723; TAS PMID:36215479; IGI with Gp93 PMID:38922869

Identifier: GO:0036498
Synonyms: endoplasmic reticulum unfolded protein response; IRE1 signaling; IRE1 branch of UPR; UPR signaling by IRE1 stress sensor
Parent terms: is a endoplasmic reticulum unfolded protein response
